microRNA set: KDM4A-AS1
Species: Homo sapiens
Database: miEAA, NPInter precursor

microRNAs (3):
hsa-mir-150, hsa-mir-24-1, hsa-mir-6807
